# 15574765-Table2

Organism: Homo sapiens
Source: Harmonizome dataset GeneSigDB Published Gene Signatures
Set type: PubMedID
Association: gene-PubMedID associations by PubMedID of publication reporting gene signature
Measurement: association by data aggregation

Genes (8):
TJP2, IGF2BP1, LPAR1, COL3A1, RAB25, EGFR, ARPC5, FGFR1

Study: PMID:15574765
Link: http://genesigdb.org/genesigdb/signaturedetail.jsp?signatureId=15574765-Table2
